# Meckel syndrome 13

Organism: Homo sapiens
Source: Rat Genome Database disease ontology annotations
Evidence codes: IAGP association of genotype and phenotype

A Meckel syndrome that is characterized by occipital encephalocele, polydactyly, polycystic kidneys, micrognathia, contractures, and perinatal lethality and that has material basis in homozygous or compound heterozygous mutation in the TMEM107 gene on chromosome 17p13.

Genes annotated directly (1):
- TMEM107 (transmembrane protein 107): IAGP from OMIM

Identifier: DOID:0080253
Synonyms: Meckel syndrome, type 13; MKS13
Parent terms: is a autosomal recessive disease; is a Meckel syndrome; is a polycystic kidney disease; is a polydactyly; is a Encephalocele
